# GLYR1 (glyoxylate reductase 1 homolog)

Organism: Homo sapiens
Source: ChEA3 tissue library, endocrine glands
Content: genes co-expressed with the factor in samples of this tissue

Co-expressed genes (300):
MEF2D, U2AF2, UBP1, GPR107, TEX261, PRRC2A, AP2B1, PDCD6IP, ATXN7L3, ZNF512B, EXOC7, PEX5, CSNK1D, TAF15, VANGL2, ZDHHC5, FCF1P2, PHF2, ZBTB4, AAGAB, HNRNPA2B1, BCL2L2, RAI1, ISY1-RAB43, PAFAH1B1,
TATDN2, SNRNP200, SMG7, SMG6, MYO1C, SPRED2, ZC3H7B, SLC39A7, LRRC14, CDC42BPB, FAM120A, RAB11FIP3, ILF3, EIF4G2, TRIM26, TM9SF2, ARL8A, CTSZ, ARF3, GORASP1, DDX42, BCL9, FLII, SYNCRIP, RFXAP,
UBTF, SMARCD1, PI4KA, SLC39A1, MINK1, CHD3, CPLANE2, UPF1, HIRIP3, PPP6R1, CIC, ADAR, USP7, ADGRL1, LARP1, MTMR1, ARHGAP39, HNRNPA0, DNAJB11, CEP170B, GOLGA2, EIF3C, CTNNA1, PRRC2B, RAB5C,
TJP2, RING1, TIGD4, DIAPH1, SNPH, ZMYND11, SLC12A4, NDST1, WAC, WDR1, TOMM20, ETV3, SEPTIN2, TGOLN2, ABL1, RNF38, C21orf140, CDC50A, RAPGEF1, SF1, DDR1, ACTR2, PRR12, EIF3A, RPS6KA1,
BRD2, TEKTIP1, HNRNPA3, MAPKAP1, GNB1, NFE2L1, PLXNB2, TOP2B, PHC1P1, GNL1, STK16, CANT1, PIP5K1C, HNRNPD, ATP2A2, RUSF1, AC005943.2, APP, MCIDAS, GGT7, CBX7, YWHAE, PIAS3, SCRIB, ZNF768,
ZNF664, SETD1B, SEPTIN8, GMIP, DDX3X, EIF2B5, LSM14A, REXO4, STAT6, RCBTB1, AKT1, APH1A, POLR2B, CSRP1, POLDIP3, SLC12A7, NCSTN, MAGEE1, ZNF784, RXRB, CDC50B, NBR1, HDAC7, AC006449.1, AC006449.2,
ENSA, GOLGA1, SLC41A1, SRPRA, RP13-608F4.5, PTPRF, HSFX1, RAB10, ZC3H4, PUM2, ZNF575, CPSF7, NAP1L2, TSSK5P, SMC1A, RIPK1, CBX8, TOM1L1, GTF2F1, RGP1, TXNDC11, RAB5B, SPRYD3, NECTIN2, NFIC,
HDGF, PBX2, DHX9, PBX3, BOP1, MSTO2P, SRSF1, SUN1, DND1P1, PI4KB, CYFIP1, ADD1, ZBTB12, ESRP1, TMEM9B, DCAF8, TFE3, TAB2, SH2D4A, RPA1, TAOK2, SLTM, RETREG2, ZER1, ZMIZ2,
PERP, RAB41, SEPTIN9, FBRS, AKAP1, ODAD4, VAV2, GANAB, TNRC18, SHTN1, SUPT5H, HNRNPM, RP11-177C12.1, STIM1, DNAJB2, ERLIN2, SMG5, ZFAND3, TBCD, SACK1H, LRP11, FAM168B, MARCHF5, NUDT4B, NUDT4P2,
CCNO, TMEM129, MAP4, AGAP3, ARHGEF35, TMEM131, PROSER1, SLC39A6, TSPAN9, KHSRP, CLPTM1L, FAM8A1, SDF4, PXN, HTATSF1, ANXA9, ZNF41, EFCAB14, NOP9, AGPAT3, VAMP4, KIF1C, GTPBP6, ZDHHC23, RXRA,
AFAP1L2, TNK1, ABCA3, ELMO3, ATP2C1, WWC2, SRRM5, RP11-187C18.3, PPP1R12C, TEAD3, CAPG, DVL3, MYOF, KCTD10, NELFB, AP1M2, ANKHD1-EIF4EBP3, BICDL2, DNAJC11, GRINA, GIT1, RAB7A, VAMP7, METTL13, NHSL3,
INTS1, ARHGEF17, COPA, PSMD3, NEK9, CTDSP2, GBF1, SEC61A1, ATP5PBP5, SLAIN2, RP11-603B24.2, RBM15B, EEF1A1, DAXX, MLLT1, ZNF865, CSNK1G2, RAB35, DAB2IP, SART3, WDR6, RNPEP, FMC1-LUC7L2, ACIN1, RAB3GAP1
